actin filament depolymerization
Canis lupus familiaris, Gene Ontology annotations

Disassembly of actin filaments by the removal of actin monomers from a filament.

Identifier: GO:0030042
Synonyms: actin depolymerization
Parent terms: is a actin polymerization or depolymerization; is a protein depolymerization
Aspect: biological process
Evidence codes: IBA biological aspect of ancestor; IEA electronic annotation

Genes annotated directly: involved in, IEA; IBA (8):
LOC102154266 A0A8I3PSU8 DSTN LOC102153978 A0A8I3NVG1 A0A8I3PC87 A0A8I3RZD0 CFL2

Genes annotated directly: involved in, IBA; IEA (4):
WDR1, MICAL1, TWF2, MICAL3

Genes annotated directly: involved in, IEA (4):
CFL1, MICAL2, TWF1, VIL1
